sulfolipid biosynthetic process
Arabidopsis thaliana, Gene Ontology annotations

The chemical reactions and pathways resulting in the formation of sulfolipid, a compound containing a sulfonic acid residue joined by a carbon-sulfur bond to a lipid.

Identifier: GO:0046506
Synonyms: sulfolipid anabolism; sulfolipid biosynthesis; sulfolipid formation; sulfolipid synthesis; sulpholipid biosynthesis; sulpholipid biosynthetic process
Parent terms: is a lipid biosynthetic process; is a sulfur compound biosynthetic process; is a sulfolipid metabolic process
Aspect: biological process
Evidence codes: IBA biological aspect of ancestor; IDA direct assay; IMP mutant phenotype; TAS traceable author statement

Genes annotated directly (3):
- SQD1 (sulfoquinovosyldiacylglycerol 1): acts upstream of or within, IDA PMID:11073956 | involved in, IBA
- SQD2 (sulfoquinovosyldiacylglycerol 2): acts upstream of or within, TAS PMID:11960029 | involved in, IMP PMID:11960029; IBA
- UGP3 (UDP-glucose pyrophosphorylase 3): involved in, IDA PMID:19286968
